METTL26 (Homo sapiens): relations recorded in curated interaction databases

METTL26 interacts with DISC1 (IntAct/BioGRID) [PMID 29961565]; GOLGA4 (BioGRID) [PMID 33961781]; HNF4A (BIND) [PMID 14988562]; ISCA1 (BioGRID) [PMID 33961781]; LZIC (BioGRID) [PMID 33961781]; MCTS1 (BioGRID) [PMID 33961781]; PTEN (BioGRID) [PMID 26561776]; RBM12 (BioGRID) [PMID 33961781]; RUNX1 (IntAct) [PMID 35914814]; SNX27 (BioGRID) [PMID 34315543]; SORD (BioGRID) [PMID 22939629].